Phenotype: absent deltoid tuberosity
Species: Mus musculus
Database: Mouse Genome Informatics, Mammalian Phenotype annotations of single-gene genotypes
Description: missing the rough elevation at the middle of the lateral side of the shaft of the humerus to which the deltoid muscle attaches
Identifier: MP:0004354
Synonyms: absent deltoid crest; absent deltoid eminence; absent deltoid impression; absent deltoid process
Parent terms: is a abnormal deltoid tuberosity morphology

Genes whose perturbation gives this phenotype (10):
- Scx (scleraxis scleraxis bHLH transcription factor): Scx<tm1.1Stzr>/Scx<tm1.1Stzr> PMID:17567668
- Nabp2 (nucleic acid binding protein 2): Nabp2<tm1.2Nfel>/Nabp2<tm1.2Nfel> PMID:22940690
- Ccd (cleidocranial dysplasia): Ccd/Ccd<+> PMID:8270769
- Runx2 (runt related transcription factor 2): Runx2<tm1Mjo>/Runx2<+> PMID:9182764
- Tgfb2 (transforming growth factor, beta 2): Tgfb2<tm1Doe>/Tgfb2<tm1Doe> PMID:9217007
- Amer1 (APC membrane recruitment 1): Amer1<tm1.2Nbar>/Y PMID:21571217
- Cacna1s (calcium channel, voltage-dependent, L type, alpha 1S subunit): Cacna1s<mdg>/Cacna1s<mdg> PMID:14300095
- Tgfbr3 (transforming growth factor, beta receptor III): Tgfbr3<tm1Stv>/Tgfbr3<tm1Stv> PMID:12773577
- Bmper (BMP-binding endothelial regulator): Bmper<tm1Ysas>/Bmper<tm1Ysas> PMID:17035289; Bmper<tm2Ysas>/Bmper<tm2Ysas> PMID:17035289; Bmper<tm1Emdr>/Bmper<tm1Emdr> PMID:18789316
- Sox9 (SRY (sex determining region Y)-box 9): Sox9<tm1Crm>/Sox9<+> PMID:11371614; Sox9<tm1.1Gsr>/Sox9<+> PMID:11857796
